microRNA set: microtubule organizing center organization
Species: Homo sapiens
Database: miEAA, miRPathDB GO Biological process mature

microRNAs (4):
- hsa-miR-192-5p
- hsa-miR-4468
- hsa-miR-16-5p
- hsa-miR-193b-3p
